Organism: Sus scrofa
Source: Gene Ontology annotations
Aspect: cellular component
Evidence codes: IEA electronic annotation

Genes annotated directly (2):
- METTL1: part of, IEA
- WDR4 (WD repeat domain 4): part of, IEA

GO term: tRNA (m7G46) methyltransferase complex
A protein complex involved in the catalysis of the formation of the modified nucleotide 7-methylguanine (at position 46 in certain tRNAs, such as tRNA(phe) and tRNA(met). In yeast, it is a heterotetramer of two subunits, Trm8 (catalytic) and Trm82 (WD repeat).
Identifier: GO:0106143
Synonyms: Trm8-Trm82 complex; tRNA (m7G46) methyltransferase; tRNA m7G methylation complex
Parent terms: is a tRNA methyltransferase complex
